ZNF75D
Homo sapiens, Harmonizome dataset JASPAR Predicted Human Transcription Factor Targets 2025

zinc finger protein 75D. This gene encodes a protein that likely functions as a transcription factor. The protein, which belongs to the ZNF75 family, includes an N-terminal SCAN domain, a KRAB box, and five C2H2-type zinc finger motifs. Another functional gene belonging to this family is located on chromosome 16, while pseudogenes have been identified on chromosomes 11 and 12. Alternative splicing results in multiple transcripts variants. [provided by RefSeq, Jun 2010] (NCBI Entrez Gene Database, 7626)

Link: https://ncbi.nlm.nih.gov/gene/7626
Set type: transcription factor
Association: target gene-transcription factor associations predicted using known transcription factor binding site motifs
Measurement: association by computational motif search

Genes (2500):
H4C15, ZNF701, SLC39A13-AS1, SERPINF2, POTEB3, H3C7, ZNF155, CACNG8, LRP12, H2AC11, CCDC17, ALG10B, SPRR1A, SMG7, RPS6KA2, CDH17, RTKN2, MAGEB5, RAB43, KRTAP11-1, MAPRE2, GLCE, ELOF1, TYW3, MRI1,
HNF1B, FAM237A, ATP6V1C1, CRIPTO3, PLPPR2, TINAGL1, STK4, CHORDC1, PPM1L, HS3ST4, AK8, PRSS16, FXYD6-FXYD2, PDE4C, PNMA6E, C1QTNF5, RNASEH2A, HAS2, HEMK1, ARPC4-TTLL3, DUSP29, CRYZ, TARS1, ADAM2, POLL,
MYF5, ZFTA, CATSPER4, B3GNT8, CACNA2D4, EGR2, XAGE2, KDM6B, TULP3, EFNA3, H3-3B, AMT, GDNF, CT45A8, KCTD11, SECISBP2L, DPF1, MAG, MRPL40, VCAN, VILL, FBXL15, LMCD1, RGS22, XIRP1,
DNAAF9, XRCC4, SERPINA2, RPL15, TJAP1, CEACAM1, OVCA2, OR10AC1, CNTLN, DMD, TNFRSF21, ACTL6B, SYT9, CMC4, GTF3C3, E2F3, PKN1, TXNRD2, POTEC, SERPINB10, SYMPK, RRAD, COLEC12, GKN1, LINC02762,
NID2, GAPDHS, CD320, SPATS1, SPDYE8, CTU1, TAF11L7, CSF2RA, COQ8A, CATSPER1, SLC46A1, NOLC1, DNPEP, RPUSD4, SIRAL1, ZDHHC8, TIGD7, H2BC4, PPT2, NAA60, ZNF597, PPOX, SPATA17, ELF3, DYNC2I2,
MYLK2, MSANTD3-TMEFF1, SLURP1, CCDC163, LY75-CD302, PRPF39, ANKRD46, BTBD10, H2BC13, CPA1, IL24, ASPSCR1, CCDC87, GNG8, TFF2, LYPD3, CROCC2, VOPP1, MFNG, MAP2K5-DT, SLC35E4, MED26, CARMIL1, SUV39H1, ARMC8,
GLIPR2, KLHDC9, GNL3L, TP53RK, FCRL3, PI3, IGFALS, SSR1, WDR13, PDE8B, ZP2, FOXM1, CDHR1, PTP4A3, DNHD1, CITED2, ANKRD37, PCDHB16, MBOAT1, NQO2, GPR137, CA8, PENK, PRR20E, BBS10,
HPCA, PPP3CA, LRRD1, SPACA9, CYB5R5, MSH4, BDNF, CHTF18, ZNF148, SPDYA, PRRT3, FAM3A, EGFL8, LCTL, PRKCSH, FN3K, HIGD1B, ZBTB25, MMP21, STX16, OLFML1, OST4, VCL, FGFR1OP2, INTS13,
MRM1, OXTR, POMZP3, GP1BA, ESRRA, LTBP3, SPRR2B, LOC102724023, BMP3, PCDHA6, GZF1, OR52E8, PPP6R2, ZNF674, ZDHHC13, PPP6R1, MYO7B, TFG, GOLT1A, LAG3, GPR148, SPATA46, CCL14, SLC35B1, CNOT4,
KNOP1, SPHK2, RPL18, OCM2, REPS1, ASIC4, TEX19, TBATA, TMEM94, CHIA, LRRC1, SNX21, TNNC2, MYOM2, KLKB1, CILP, ITGA6, CYP4X1, BRMS1L, TEX13A, VSIG10L, BRIP1, CALML3, NME2, ACHE,
PPARD, RGS16, B9D2, HOGA1, OR51V1, GRPR, PTGES3, PSTPIP1, MRPL50, UTP25, CD40, ELANE, PPT1, CIC, NDUFA2, NRP1, NEK9, HYAL2, PRR14, KLF11, PKP4, CENPVL1, PTP4A2, ZFX, ADGRD2,
NPAS4, ITM2C, MINDY4, SUN2, DNAL4, CRNN, STK24, RASGEF1B, DOLPP1, STEEP1, MYH1, RNF222, ZNF446, GALP, ZNF189, SPATA6, SLN, POU2AF3, MRPL42, UPF3A, APOA1, B3GLCT, TMEM215, CD22, LGALS9C,
GAR1, IFNGR2, CAVIN3, ACKR1, MRLN, DUSP15, CD38, SND1, TBC1D3G, DUT-AS1, SYNGAP1, CRTAC1, PLPP6, ATP2A1, LINC02610, TENT5B, KLHL27, RTCB, PYGO2, ZNF83, CAV2, ZNF75A, AGA-DT, B4GALT3, CTNNA2,
SENP8, SCLT1, DCLK1, ST3GAL3, PRKG2, ADCY4, SGPP2, TCP10L, ST8SIA1, ASB10, REM2, PSME3, MTIF2, WBP4, IL33R, IL18R1, TDRD1, TMPRSS4, MUSK, PRAMEF18, CCM2, TTC39A, UBE2Q2, CCNJL, SLC68A1,
FBXO27, UBE2E2, ZNF761, MMP12, CARD14, PRAMEF19, CHST15, NUP133, RGS7BP, SIN3A, ZP4, CLSPN, GRIN2D, KDELR1, SLC22A25, CIMIP2A, SEC14L2, FAM90A7, PSD3, SLC6A14, CLCN1, MRPL30, FAM162B, GPSM2, PALS1,
GPRC5B, GJD4, ZRANB2, COA3, MSRB2, SH2D2A, NME6, REXO2, SCGB1C2, MAML1, GNGT1, TUBB6, MIER3, PXMP2, ENOX2, BCR, FUBP3, MPP2, IL1RAPL2, OR5AU1, MMACHC, RENBP, EBLN1, SYNPO, PVALB,
SMARCB1, PRR5-ARHGAP8, CCL5, ERICH4, ATP6V0A2, TRMT6, EPS8L2, SLC30A3, DNAJC5G, EXOSC10, KCNH8, SLC25A15, GIT1, RAB15, TUBG1, ERICH1, FBXW12, ITIH5, PROC, MUTYH, CER1, CCDC121, HEYL, AS3MT, ZNF512,
ENG, CFL2, RSU1, SCN1B, STAT5A, ZMYND15, RSPH6A, TMEM54, KCNA6, DDTL, ZNF605, CHFR, CFAP43, MMGT1, CD99, DNAJC6, EPB41L4A, CEL, CDC42SE2, KIF27, ANKRD33B, INSL4, OR4D6, TIRAP, CNRIP1,
HSD11B1, TNKS, ACTRT2, ETFRF1, ADCY7, CTNS, SHPK, GPR20, CAMTA1, EPHB2, CCS, BAIAP2L1, DYNC1I2, RAVER1, NUP153, CMTM3, ACAD11, SGSH, FCRLB, VSIR, ARL6, LBX2, PARD3, NMRAL1, PRKCH,
TLNRD1, GNA12, EXD1, EGR3, SFXN5, ATP5MC1, BAZ2A, COL21A1, HOXA2, ZNF483, MIGA1, LGALS12, FFAR1, MLEC, TRAM2, COASY, KRTAP5-11, LELP1, TBCCD1, FDX2, EFCAB14, SMYD4, CDH23, TREML2, TLR7,
HEPACAM2, OR1G1, TGFB1, GNPDA1, SLCO1B1, GABRP, PRAMEF8, TP53AIP1, SGK3, LCT, LIPM, MYNN, XRCC5, ZNF629, TRIM29, SNCG, CIMAP1B, INHBA, PARVB, GNB2, S100A14, AGXT, CENPM, SMIM45, VARS2,
OSTM1, NR2E1, TRPV4, MEA1, NBPF6, IFI30, UBD, SHQ1, RIPOR2, SAMD5, CPED1, HTR4, HLTF, TIGD6, ARHGEF9, STARD4, SLC66A3, RPS10, RPS10-NUDT3, RHOV, SPRR2A, RIPPLY1, HNRNPL, OR4S1, SP8,
NCOA3, NGEF, CREG1, PRR19, SLC17A9, CDC27, CST9L, TIMM17B, TIMM29, CRABP2, LEMD2, PRR23A, PAPSS2, MAGEB1, BEX2, CCL18, ATP11C, TMEM31, SMIM24, JUN, RNF103-CHMP3, OSBPL3, ZBTB9, CYP2C18, UBXN7,
PLEKHG7, GCAT, WDR18, CT45A7, DHX33, RARRES2, SIRT4, GPX5, LETMD1, CLCF1, TBC1D3, NUDT19, TBC1D3B, DCD, LDLR, RNF111, FCGR2C, MLF2, FAM234B, SIDT2, SMIM10L2B, PSMA4, CILK1, RPL35A, ATP9A,
RGS9BP, MRPS22, NOX4, FREM2, SLC16A4, MCUB, EMC2, MRPL3, PDPK1, POC1B-GALNT4, CPLX2, MAPDA, OR10P1, MTF2, KIF1C-AS1, CPAMD8, USP25, EMP2, TLR2, TLCD3B, DPEP3, PGF, YPEL3, DGUOK, RSPO1,
FILIP1, ATP23, ITIH1, NUP62CL, DNAAF6, MYOM3, LGALS7B, PICK1, SAPCD1, SIGLEC10, SOCS4, STARD6, GBGT1, RDM1, SCML2, ARID3A, BDH2, COMT, ADM2, CHCHD3, CDKN2AIP, RC3H2, ZNF595, KBTBD7, ADAMTSL1,
SSBP2, PCSK5, ZNF696, CA6, TOP6BL, DEPDC1, ZNF671, CCDC59, NUDCD3, ALDH1L2, LRRC37A3, FBXO43, LYRM4, SECTM1, EVA1B, EREG, SDE2, MOGAT3, CEP41, CHST14, GK3, C1QBP, CFAP144, ADAD2, DUSP13B,
NMT1, ATP1A4, PODXL, SCARF1, TBX22, KRIT1, ANKIB1, ORC5, CHGA, MEIKIN, ERMAP, FXYD2, SVBP, ESYT1, ZC3H10, CYP4A11, TERF2IP, ESRRB, DIXDC1, KRT16, PILRA, UNC93A, NTRK1, PLXDC2, TTC4,
OR8B4, CFH, ACO1, IDO1, DERL1, FAM90A24, FAM90A22, LVRN, MLKL, RNASEL, CT55, CORO7-PAM16, POLE3, ABHD17C, BCS1L, SH3TC1, TIMELESS, FXYD3, LYSMD3, EXOC4, GSTM4, ZNF32, C5, METTL17, PGLYRP3,
SFRP2, RELN, FOXF2, ANGPTL7, CHERP, TRIM17, TMEM132A, APEX2, SLC25A52, SHMT2, CSAG2, STAMBP, ZNF727, SPPL2A, EPPK1, NOC3L, PGAP6, ZDHHC15, ANKMY2, YKT6, NUBP2, KIDINS220, NGFR, LONP1, CLCNKA,
MZF1, RCAN2, CMBL, SEMA5B, GRAMD4, TRAM1L1, POLRMT, CLEC4D, CAMK1, IL4, CA10, PINK1, WDR38, MICALL1, ACKR4, PLGLB2, ZFP64, STARD3, RWDD2A, UBQLN3, OR6P1, ATP1B3, TAS2R42, OR4S2, PYY,
NAGS, LHFPL7, ALPP, RAPGEF4, CNGA1, EPOP, SIGLEC14, PRSS55, POU5F2, SIGLEC5, IL2RB, CDC42EP5, ATP5MC2, PRSS33, NYAP2, DLK2, KRT86, LRTM2, RADX, KRT23, PDE6A, TNPO1, COG3, PLXNB1, TAF11L2,
ZSCAN2, ARIH2, RNASE9, SEPTIN10, APOBEC2, GH1, CNPPD1, CCR5, TRPM1, RPL38, ADNP, SCO2, ASXL1, RIPK2, HCLS1, ZNF260, SSBP4, OTX1, TMEM35A, SRSF6, AMN1, TMEM169, DNAH6, ARHGAP42, PRR23E,
ATAT1, BCKDHB, ABCD3, PCNX4, POU2AF2, CCDC24, SLC17A8, PRKCQ, ZNF624, CPE, PRPF38A, RAB12, IL11RA, TTC12, LCE1E, LCAT, PSMD5, AMBP, FAM236A, VAMP4, IRF5, LRRC7, ANAPC13, PDLIM3, GOLGA8R,
GOLGA8O, GOLGA8K, LRRN3, MRPL37, SLC7A4, NIFK, SPHKAP, MOGAT1, ECSIT, DCK, GPKOW, FANK1, DHX32, MMAB, FMC1-LUC7L2, H1-8, TUBAL3, IFIT1B, SLC13A1, LGALS4, SULT1C4, CCDC169-SOHLH2, P3R3URF, LNCEGFL7OS, SLFN12L,
CALML5, CREB3L4, PPM1A, DEFB115, OR8U3, LRRC74A, ANGEL1, ENO2, CABP7, FCN3, ZNF30, TBCE, SPMIP3, GPR35, IL36A, PABIR2, MEP1B, CLDN1, CLDN16, MASP2, IFI44, BTG3, RAP1GAP, OR10C1, PHB1,
WDR31, MOCOS, LNX1, ELOA, INTS2, OR4F3, SYNE3, PEF1, SNRNP27, PALM3, NRTN, RUFY4, ATP11A, TTBK1, GTF3C5, SDC2, FGF20, SPACA5B, OSTN, OR2T34, FSD1, PDZK1IP1, ALOX12B, SELENOV, RNASE11,
SLC6A16, MTFR1, BCAT1, HEATR6, KCNE2, E2F6, SYT15, MXI1, KIF20B, APRT, RAB26, HMGCL, MCHR1, NCAPG, PCDH15, CSF2, S100A7, ZNF574, NLRP3, SPOCK1, ASMT, KCTD17, NR5A2, GCNT4, MAGEA2,
CSAG3, ZCCHC10, AKT1S1, LDHD, SIAH1, PPY, LRFN2, NUCB1, LCE3D, FBXO39, TRPC3, SLC22A31, ATP5PF, GGA3, CST7, OR4F17, SLC26A6, TSPAN11, TSPAN17, LRP1B, KLK1, TAS2R4, DGAT2, RAD51C, GSTT2,
FAM90A23, SERPINA12, DMBT1, SV2B, GLYATL1B, PMEPA1, LDLRAD4, POPDC2, PRCD, EFCAB8, ETF1, RAB18, CA9, CEP250, TAF11L3, DYNLL1, CYP1A1, SNX27, UBAP2, TAS2R38, GPRC5A, POLR1F, TTLL9, ZDHHC12, SH2B3,
SOAT2, CLHC1, AOC1, KDELR2, CYP2R1, PTMA, GPATCH1, HIPK1, LGI2, MAN2C1, USP48, KIF12, VPREB3, MUC1, KRT31, NEK3, ZNF566, RPH3AL, CAMTA2, PGAM5, LAMA4, KRT82, CENPS-CORT, GABRR1, SLC34A3,
FAM90A11, ARTN, AAGAB, TAF11L13, TMEM196, HMGCR, RBL1, IL27, COPS8, SLC15A3, CYB561D1, ACP7, CFTR, VSIG2, UTP18, MFAP3L, H1-7, NUP88, CELA2A, CTAG1A, TADA3, HOXD3, BPIFA3, SPACA3, MINAR2,
MED27, OR2T27, TENT5C, ZMAT2, CD1E, SCAF11, DBH, ZNF567, TOP1MT, RAB41, CCDC124, RPS27A, PHF8, ASCL4, ZNF25, FAM120AOS, ZIM3, ITGA10, KRTAP22-2, CYP3A7-CYP3A51P, SLC13A3, TREX1, TFB1M, EMCN, DOCK4,
PNLIPRP3, CLEC18C, IL4I1, MYPN, THADA, CSRP2, HINT2, AQP6, MSL1, PARPBP, NUP37, RFX5, H2AC4, HAPLN2, TTR, FSHR, CNTD1, ZNF212, FOXD4L1, NMRK2, RPP25L, CD68, SGSM2, E2F4, PDZD2,
RLBP1, UMPS, KLRK1, ANLN, CDH24, TMC1, GALNT6, DIRAS2, NHLRC1, TCF21, PRPH2, ZNF492, BRSK1, ORMDL3, CEP89, CCDC148, FAM90A26, BIK, RCAN1, CKMT2, GNL3, BACE1, SRRM2, POLR2J3, PPP6C,
COL2A1, ZNF723, RPS6KL1, FANCI, ABHD6, ANKRD36, STAT2, NUDT12, SLC52A1, PMP22, VDAC2, NBPF10, MAGEB2, NOTCH2NLB, DNAAF2, FAM50A, ELOVL7, IFNL3, RAP1GDS1, CLSTN1, NBPF26, NOTCH2NLC, MAP3K4-AS1, CCDC32, ARMCX5,
ARHGAP33, OAF, GPC3, DCAF8L2, DRAM1, ARHGAP29, GADD45A, TDRD3, TNNI2, PDE6B, CHD7, ANXA7, TNNT3, CEP63, HTRA1, GPN1, INO80C, P2RX5, KLHL1, LARP6, NMU, HOXC9, ZBTB7B, DTX3, RIPK1,
HOOK2, BHLHA15, TMEM72, SH2D4A, TRIM35, DYNC2LI1, SARNP, TTLL13, RETSAT, GARIN5A, MBTPS2, RBP4, DNAAF3, KCNK10, SACK1E, ANKZF1, ATG9A, DST, ACTG2, MTX1, GAPVD1, HLA-DQB2, SHARPIN, ANXA6, ESRP1,
KRT74, OR52D1, NGLY1, TNFRSF13B, AP2A2, DCAKD, TRIM49D2, MYO1G, ANO7, ZBTB48, SLC9A7, CLEC14A, NACC2, UBE2G2, HECA, ADGRG3, SLC36A4, RAVER2, ZNF785, INS-IGF2, INS, MGP, ARHGAP17, TMEM128, OR5AC2,
TSPAN32, NYX, MXRA5, RPTN, FNBP4, CDC42BPG, LY6G6C, INO80D, DYRK2, FGD5, TPBGL, UNC13D, FBXL16, CDK3, PAMR1, ZNF679, UBE2Z, VCAM1, PTPN12, LOXL3, TTLL2, CEPT1, CALCRL, KLHL20, ZNF256,
LTV1, NECTIN2, SLC37A1, RSPH1, OR51M1, ZSCAN5C, FBXO24, NCKAP5L, RSPH10B, EML4, CCN3, NR2E3, KBTBD12, BCL10, CMSS1, AHCTF1, KIT, GK, DSCAML1, SLC12A2, PCTP, ERICH3, ITIH6, EMP3, VASH2,
SLC39A14, RAP2B, PSPN, NAA15, PGAM4, TCIRG1, KCNJ15, SLC22A3, PPP1R12C, METTL6, SRF, SERTAD4, UGT1A6, IQCC, OR6K2, LZTS1, FOXP3, RAB32, KCNK18, ZNF630, MRFAP1L2, PTPN9, SMPD1, RIMKLA, TMEM131,
BCL3, SULF2, CENPN, GJA1, CEP162, UBE2L5, SPTSSB, ABCB8, NCR3LG1, CRYBA1, SEMA6D, USP30, ATF7, AKIRIN1, KCNMB3, PET117, SPACDR, C2CD5, SFTPA2, TDRD10, SHE, FOXD4L6, NOTUM, IRF1, DEF6,
OR4A16, TASL, OR8J1, SLC25A35, TAGLN, NR1H3, OR13H1, HOXB7, CALHM2, YJU2, FGF23, IL36B, PARM1, PRSS41, PCDHB11, NFATC2, RPUSD1, SORCS2, DNM2, AKR7A2, HMGCS2, SLC66A1, CA5B, SLC6A20, PPP1R15A,
B4GALNT1, TMEM222, PANX1, UHRF2, R3HDM1, SIGLEC11, IGFBP1, IL6ST-DT, FAM236C, RFC3, CHRNA9, SOX6, ABCA7, CNTNAP5, RETREG3, CLINT1, RASSF6, ZNF488, AGFG1, MPZL2, OLIG2, RASD2, MYT1, NIPAL2, TLK2,
FCHSD2, PKMYT1, GTF2IRD2B, EXOC3L4, SSTR1, SYT10, PLS1, ZNF346, SH3BGRL3, EHMT1, PPFIA1, PFN2, OR9A4, OR9G9, HEPHL1, AMMECR1, WTAP, FOLR2, NTHL1, PTGIS, OR5B21, KAT14, ZNF229, TEX13B, TMEM190,
TMEM106C, ZNF133, MAPK10, EEF1B2, NDUFS1, GRPEL2, CUTA, RBPJL, MGST2, XPA, PLAC8L1, PCNX3, TMEM74B, MED8, KRTAP4-6, COX6A2, TIMM10B, PRKCD, VAC14, RNF170, KIAA0408, MROH7, EIF2S1, ATP6V1D, GCNT2,
ADAMTS7, CEBPE, MAP4K5, PCDH17, CASQ2, PTCHD4, ATF6B, WWC1, CCZ1B, REPIN1, MEOX1, KPLCE, PPP4C, PNOC, GIMAP1, GIMAP1-GIMAP5, PABPC4L, CRB2, PCDHGC4, MEST, SAMD11, SMIM29, WDR25, LRP10, TVP23A,
WARS1, CYP4F8, PTPN13, ADORA1, CELSR2, SYCP2L, OLFM4, SH2D4B, TOX4, TMEM50A, GPD1, NT5E, RSRP1, STUB1, CLEC4M, PDGFRL, SLC38A1, GHDC, SEMA5A, PRL, GHRL, WFS1, AKNA, ATP2B3, IDNK,
THAP9, UGGT1, SPNS2, HES3, NUP107, STH, FAM236B, FBH1, PTGDS, CARD9, SLC39A4, CSNK1G2, LIMK2, AURKAIP1, SLC39A3, VSTM2A, CD1B, ZNF225, TIAM1, OR5K1, ZKSCAN1, EIF3E, TCEAL6, TMEM205, CCNH,
FAF2, ERBIN, FAM229A, SIX3, PDHX, UTP14A, BOLA3, PYM1, AIF1, GPS1, ZNF502, NKX2-3, GTF2B, FLII, TMPRSS5, YIPF2, ZDHHC3, NEUROG1, TMEM259, FMO3, MS4A4E, ZNF705G, SACK1A, NDUFA11, DNAJA1,
APTX, FHIP2A, CCDC181, LCN10, LDLRAD1, ZFY, ABCB7, CLPS, SKOR2, LSM1, EVX2, RIOX1, NEK5, CCT6B, ZNF487, ACR, FCER1G, EXOC6B, DNAJC8, SMIM15, NDUFAF3, CSTF2, DNTTIP2, PPP1R9A, PALMD,
PERM1, NINJ1, DRC11L, HORMAD1, EDARADD, HIC2, RNF26, IGSF3, ATP6V1B1, MAT2A, CC2D1A, NOP2, ITPRIPL1, TENM3, PER2, SULT1A2, SLC13A5, TRIM42, MROH2B, CDC42EP3, GPR17, RRP1B, LFNG, DNM3, ZSWIM1,
MAPKAP1, PSMD14, RPL28, GTF2A1, FAHD2A, ARHGEF38, ITGAL, PLGLB1, GOLGA2, ZNF865, MAGEC2, DAPP1, CTRC, PRAC2, PRAC1, TAC4, CDK18, INO80B, SRSF4, CLEC5A, SSTR5, CDCA4, EPRS1, PNKD, OR10A2,
DIPK1B, SERPINB4, ATCAY, GTSE1, ZDHHC11B, GADD45B, LCNL1, RADIL, VPS37C, BRINP3, EED, KDM4E, FBXO33, MEOX2, GPR85, SLC25A21, CFAP70, UBE2U, RNF14, KCTD15, FECH, RHOT1, FBL, YWHAG, TRAPPC3,
NEK4, TMEM167A, RLN3, BSPRY, ANK2, CDH6, DEFB103A, NAGLU, CIITA, FOXD4, OR3A1, VTCN1, SLC25A2, RUNX2, IMPG2, NDUFAF4, CLDN2, TRAPPC5, CPNE2, HLF, ITGA2, CDCP1, UCMA, ISL2, GPANK1,
VBP1, DEFB119, PPARGC1A, KCNAB1, TBPL1, TMEM91, PSORS1C2, ADGRE3, EPHB6, TPPP, CMYA5, DUSP12, NDST1, KDM4D, SIRT1, DNAJC24, DCDC1, BPIFA2, TAF11L12, RPS6KC1, OR1S2, PRKACG, ACBD5, OSBPL6, SHANK3,
CHEK2, RASA4, RASA4B, CATSPERD, ACCSL, PACSIN2, PTHLH, CEACAM8, HTR3E, SEMA4A, UBA6, ATF3, ZP3, FLYWCH2, MIX23, FAM90A12, SPTBN2, MEI1, FIRRM, NPHS2, DAZ3, DAZ1, GEMIN6, SRSF7, MARCO,
PLCL2, POTEB, METTL25, XKR5, HELZ, KRTAP25-1, FCMR, ACOD1, BRD9, HHIP, ADGRV1, TRIP13, MYOZ3, KRTAP10-11, PAGE3, IL17C, AMPD3, UQCC3, CFAP300, EIPR1, BCL6B, PIGT, DIPK1A, CX3CL1, SLC13A4,
AK3, DCTD, SPRR2F, KLHL3, WDR45B, RPA4, FGF13, CHMP1B, ABI3, GNGT2, PLG, ABLIM2, ZFPM1, FGF5, OR2B11, PPP1R17, HTRA4, MACROH2A1, SETD1B, SLC35F4, RGS14, RIN3, ZFP14, ABCC3, CCDC97,
NT5DC1, OR2B2, DNAL1, INKA2, MAN2B2, HLA-C, BTN3A3, SPATA12, ZNF90, PRSS37, KCNJ10, YME1L1, MED24, HTRA2, TXNRD1, ABI2, ANP32B, NPAT, FOLH1, ATM, PRAMEF14, CCL24, AGBL5, ZNF687, FSTL3,
M1AP, SH2B2, ZFHX2, THTPA, FARSB, ZYG11A, SERPINB3, SOWAHC, NPRL3, SLC27A2, ERN1, TIMM17A, GDF6, ZWILCH, KLHL17, CCNYL1B, SLAMF8, DDI2, MEGF10, PIP4P1, CCNP, RFNG, LINC02560, ACER1, APBB2,
NMD3, BAHD1, FBXO10, PRRX2, RBM15, SUGCT, UBL7, ADGRE2, NLRP2B, RNF122, PSMC3, PHKA2, CEACAM6, SIRPA, RHBDL2, FASTKD3, SLC2A6, ADGRB3, KDM4A, VWC2, TGFBR3L, MAP3K21, NOL7, KIF1A, NHERF4,
CHST11, PGBD2, WWC3, PCDHGB2, HLA-DMA, ADAMTS19, B3GALNT1, SLC16A5, SMARCC1, BPIFB6, S100A4, S100A3, EIF4G3, UPF2, DPPA5, TLCD4-RWDD3, PRSS8, CAMKMT, BNIP1, P3H2, F3, CNOT12, LNP1, TOMM70, TENT5D,
OLFML2A, DCUN1D4, MAP3K19, KRTAP4-3, TMCO2, TWSG1, DNALI1, GPSM1, PGM2, VPS18, SLFN13, KCNJ18, SYTL1, HLA-G, HMGCS1, HOXB1, CIZ1, STRIT1, KCNJ13, ZMYND8, B4GALNT2, OR4C12, CPNE5, CIMIP7, ZNF705B,
LYZL6, SSC5D, GGTA1, KCNMB1, CRYAB, SLC32A1, MS4A2, ODAM, TMEM278, RAB6C, KRT18, TRPM3, SLC6A5, SINHCAF, PPP1CB, TMLHE, HTR1A, TMED7-TICAM2, PYDC5, KDM1B, TPMT, WASHC4, ERLN, HOXA13, ZFYVE26,
CHAMP1, AGAP1, ALDH3A1, ZNF782, NOVA1, LSM2, MT1G, THG1L, CNGA3, SLTM, UBL4B, DNAJB9, THAP5, PPM1K, PNPLA8, ABCA12, UBE4B, SNX19, RNF215, VIPAS39, CCDC190, LHX2, TECPR1, RPS29, SIPA1L2,
KPNA6, TRMT10A, MTTP, MLXIPL, LYZL2, HOXD11, ELFN1, PLOD1, GPR42, SOX7, AZIN2, AK2, POLR1D, ZNF569, OGFOD1, STX6, PRKD2, ZNF765, HLA-DPA1, ECSCR, PTPRD, TMEM178B, RIC8B, STON2, ZBTB26,
GLTP, TAFAZZIN, TP53I3, HELT, PSMF1, MIPOL1, MRTFA, CYREN, LIMCH1, PIGN, PDE4B, RELCH, VPS35L, ZNF467, ZNF57, PRND, KCNK13, CDC20, KRTAP9-2, MAGED4, STXBP6, NUTF2, MAPK12, LCE4A, FABP7,
FOXS1, ADAP1, SPATA9, HSD17B3, IL17F, ZNF282, MPHOSPH10, CENPV, NPY5R, MCEE, TEKT3, SNX32, AMOTL2, ZBTB49, SHC4, LCE1C, PSG4, FURIN, APOBEC3D, COX11, STXBP4, GGH, XAGE5, RPS6KA3, OR6Y1,
SDR16C5, APOD, KATNB1, FA2H, CLTRN, TNN, SLAMF9, TBL1X, TBC1D3L, TRIM75, ERAP2, ITGB1BP1, CPSF3, ATAD2, HDAC1, ADH1A, FHIP1A, VMA22, TCP11X1, RNF186, PLSCR4, RNF151, PTPN14, NUP54, LCN12,
SLMAP, LY6G6F, PRMT8, NXPE3, DHFR, PTCH1, ZNF792, TBX6, PHOX2B, TARM1, OR52E6, ECT2, METAP1, CREG2, SSUH2, HSPE1, GTF2IRD1, ACTMAP, GLDN, SPAG8, CISD2, LINGO4, GOLGA8G, WNT3, CTSK,
BPI, PNKP, OR4M2B, CD5L, CDH9, OLFML3, SDSL, VEGFA, HOPX, ZBP1, APOM, BAG6, MRFAP1, TBC1D3I, NECTIN3, ZNF197, GINS2, FUBP1, BTN2A1, TFCP2, GIPC2, KIF9, CAV3, TMPRSS11F, TYROBP,
TUNAR, PITPNB, CABP4, ZBTB5, IFNL1, RBM23, LUC7L3, CCKAR, TP53TG5, DZIP1L, PTGES, GLT1D1, TWF2, SLC25A29, SPDYE5, REG3A, SPDYE21, DEFB136, OR9Q2, DEFB124, CKLF-CMTM1, SUGT1, SPO11, ADGRA2, TRABD,
CIMIP2C, SPINK1, LCE3A, VWF, ZDHHC17, CCR2, ARPIN-AP3S2, LMF2, WDR53, ZNRD2, FGG, RCE1, SHKBP1, EHD1, CCDC93, PAK1IP1, BECN1, CLDN25, FNDC3B, ZNF444, TTK, SPATC1, NPFFR2, FXYD7, TBC1D8B,
PAX2, IGF2R, RPL34, RPS12, ZNF875, DRC7, EFR3B, SPAG16, SDR39U1, OR8J3, PNPO, PDE3A, GDF15, SH3D19, PM20D2, TCEA1, TRIM46, ATXN3, KLHL18, VAV1, EIF2S2, RNASE7, LY86, PWWP3B, SIRPD,
KBTBD6, VSTM2B, UBE2D3, TRUB1, CATSPERT, KCNA1, XPC, CEACAM16, LRRC56, SRP14, LSM3, OR4M1, NBEAL2, RTP5, SRXN1, RARA, ACTR10, ARMCX3, PMCH, FTH1, ANXA8L1, NPIPB7, WDSUB1, A3GALT2, TBC1D26,
DOK5, C1QTNF9B, EYA3, ARHGEF25, USP54, PRSS48, NPEPPS, FOCAD, ZNF556, CSF3, VPS26C, GALK1, DCAF8L1, ELMO3, KBTBD13, TCF23, TRIM28, USPL1, CHD9NB, EPHA4, TIMM23B, CNIH3, ZNF48, ZNF142, EIF3I,
IL7R, NIPSNAP2, GZMA, LRRK1, MED11, HABP2, MAP3K14, EOGT, MLIP, OGG1, ZNF528, PABIR3, EPS15, PCGF1, PIK3AP1, TMEM178A, SEPTIN2, FAM131C, GATA6, OR5K2, ASIC3, THEM5, GOLGA6A, CAAP1, DPEP2NB,
RBKS, VPREB1, ELL, KIAA0232, GOLGA6L6, SMR3B, PRDM1, NEB, CCNE2, BCL2L2-PABPN1, DTHD1, GOLGA6L1, GOLGA6L24, GOLGA6L26, FBXL4, DDIT4L, RBM4, CEMP1, CERCAM, PARD6G, TDRD5, GBP6, POLA1, ANXA4, UGT1A1,
UROC1, PFKM, COG2, PAGE5, CTSE, TEX26, GBX1, EVC2, HOXD13, DNM1, APCS, DENND3, GTF3C4, DAPK2, CTNND1, SACM1L, RAB11FIP4, HSFX3, ABCF3, CHRD, MARVELD2, LRRC8C, IST1, ABCG4, PCDH7,
SSX4, ARHGEF26, CDC73, DAB2IP, SLC4A9, LCE1A, APOO, ATP1B1, AP2M1, SPATA16, PIF1, MYO1A, LGALSL, RIIAD1, OR2M7, ACAD10, C6orf89, MAGEA9, REC114, HOXA7, NOD2, ANGPT4, TRABD2A, RBM4B, GOLGA8M,
TIGAR, OOEP, DDX43, STXBP5, DUOXA2, TNFSF13, GNA15, NDUFB3, ACCS, TAF11L9, HYCC2, TAF11L10, TAF11L8, GREM2, FAM171B, AOAH, CEP55, GPER1, PLA2G10, TXLNG, RBPMS, TMEM165, DEXI, GABARAPL1, TEKT5,
RRP7A, VPS45, HSD17B12, TRAF3IP3, SPDYE11, OR7A17, PNMA6A, SPDYE17, SPDYE12, FBXO17, FCHO2, MKS1, NR1H4, MTSS2, KCNK9, HTRA3, B3GAT3, GDPD1, ZNF664, NPIPB8, PPP1R14C, ARHGEF11, VSIG4, IQCF2, PPP1R36,
FBXW11, WDR91, PAGE2, DCAF17, TAL1, MEI4, EIF3B, NMUR2, SNX8, NINJ2, CNTNAP2, OSBPL1A, RAB11FIP3, SQOR, SLC25A36, APOC1, HSPA14, OR51Q1, MSANTD7, RAB4A, ABITRAM, ITGB3, LRFN4, TGDS, PGM3,
CYLC1, SHD, CLEC1B, DCAF12L2, PHRF1, LRRC24, TRPV3, PID1, CFAP74, PDE1C, LRRFIP1, PNPLA6, FUT6, HEPACAM, FAM181A, RPL23, ADAMTSL4, PSMC3IP, OTULIN, RASGRP4, ACTR5, CASTOR1, KCNG4, MORF4L2, ZFP2,
THOC2, COL5A1, OR1L1, THAP10, ZNF776, CYP4F3, ABCC12, PEA15, GRM3, MOCS3, ZNF251, SYT5, PRH2, HSD17B1, ZNF474, NF1, ZNF475, GNAS, AKR1C3, HHLA1, FGF16, NDUFAF6, RPS15A, SLC12A8, ASRGL1,
CDH20, STYXL2, RMDN2, CLIC2, SPARC, DEFB121, UBE2F, KATNAL1, UTY, TSPY10, GPA33, RXRA, TXNDC16, FAM110B, MAGED2, OLFM1, TTYH2, RTN4RL2, BTBD19, ANTXR1, FMNL1-AS1, CRHBP, ZSCAN4, PARG, TPO,
GJB7, MAMSTR, PRKCG, MMP2, MOGAT2, RPL30, CLDN5, CNGB3, CEACAM21, RAB21, NCF4, APBA2, MRPS7, UGP2, RESP18, LRRC38, WNT5B, RNASE1, FCHSD1, UST, MSX2, DDX60L, MEDAG, ANO9, MTARC2,
ENTHD1, RASA2, FLRT3, METRN, OR51I1, ZNF770, P2RY10, OR7G3, PCF11, EPX, PTGER3, TASP1, ADGRF5, ARAP2, CBR3, CORT, SRMS, SLC39A12, EVA1A, SYCN, DCAF16, STEAP3, NKAPD1, ROBO2, ZNF257
